Organism: Mus musculus
Source: miEAA, GO Annotations indirect mature

microRNAs (34):
- mmu-miR-17-5p
- mmu-let-7b-5p
- mmu-miR-16-5p
- mmu-miR-324-3p
- mmu-miR-190a-5p
- mmu-miR-34b-5p
- mmu-miR-19b-3p
- mmu-miR-136-5p
- mmu-miR-15a-5p
- mmu-miR-322-5p
- mmu-miR-15b-5p
- mmu-miR-467g
- mmu-miR-24-3p
- mmu-miR-297b-3p
- mmu-miR-3470a
- mmu-miR-466n-3p
- mmu-miR-669m-3p
- mmu-miR-466d-3p
- mmu-miR-466e-3p
- mmu-miR-466l-3p
- mmu-miR-223-3p
- mmu-miR-3085-3p
- mmu-miR-195a-5p
- mmu-miR-466a-3p
- mmu-miR-1896
- mmu-miR-3087-3p
- mmu-miR-3064-5p
- mmu-miR-5123
- mmu-miR-7b-5p
- mmu-miR-582-5p
- mmu-miR-1192
- mmu-miR-3113-5p
- mmu-miR-495-3p
- mmu-miR-425-5p

microRNA set: regulation of microtubule polymerization (GO:0031113)
